Organism: Homo sapiens
Source: ChIP-Atlas target genes
Method: ChIP-seq peaks within 1 kb of the transcription start site, averaged over public experiments; at most 1,000 genes are listed

Genes ranked by mean peak score (481):
ATP1B3, CTH, SLAIN1, ISCA1, MTRNR2L2, FYN, MTRNR2L8, SH3BGR, NFIL3, EEF1A1, PRKAR1A, TMPRSS7, CREM, IPO5, ZNF407, LYRM1, POLR3E, LDLRAD4, CARS1, OR2L2, TCIM, DCUN1D3, ANKRD6, ACSL1, RGPD2,
RGPD1, SGIP1, TACC1, NLGN1, PTK2, HLCS, ADCK5, IDO1, WDR74, EIF3A, MGAT5B, EIF3C, TBC1D1, KCNJ16, SLC14A2, NAP1L5, LIMS4, ZNF536, MTRNR2L9, EFCAB6, PAM, GPR18, PCYOX1L, GNAL, JMJD1C,
RNF43, NPIPB12, CLIP4, ZNF430, RAB6C, NSG2, INPP4B, SLC9A9, SOD3, NPIPB8, EIF4A1, DNAJB4, KPNA2, SPTLC3, LIMS3, EFCAB13, KCTD20, SIRT4, PDE4D, NPIPB11, BANP, CD55, CDH19, SOX6, LRRC63,
LETM2, BCL2L13, CSRNP1, LIMS1, SSH1, RASD2, TJP1, CEP152, RANBP2, ENOSF1, CWC25, NPIPB5, KRTAP19-3, SPATC1L, SPTBN4, BLVRB, NPIPB9, GPR19, PTP4A1, NPIPB3, ITPRIP, PPARGC1A, ABCD3, POLDIP3, RAB6D,
NUP214, EIF2AK3, NPIPB4, MSH4, CRCP, RNF139, FOXP1, IL1R1, CYP4X1, GTF2IRD2, SLC7A2, RGS1, TSPOAP1, NTS, ANKRD13C, MTRNR2L10, NFASC, RP1, MECP2, PKIB, NPIPB6, OR51I2, GTF2IRD2B, C12orf57, FEM1A,
DDAH2, SAP18, ZSCAN31, LEKR1, DTD2, ZBTB40, TTI2, IL17B, SPART, USP36, SNX9, SFT2D3, SLC22A23, NR4A3, EID1, NPIPA7, TNFSF11, OR4C16, KRT17, CLTRN, HINT3, VPS37B, PDE7A, ST7, ASMT,
ZFAND5, BICD1, UQCC4, ELL2, DCT, ANKRD54, KRTAP9-2, GRAMD2B, ST3GAL4, C9orf72, CLDN20, RANGAP1, CCDC68, SECISBP2, CP, CLK1, TBL1X, PRAME, SLC39A14, H2BC5, H4C8, HOMER1, CSNK2A3, SESN1, MYOF,
ATP2C1, FUBP1, FAM149B1, ECD, SLITRK3, ZBTB33, WHR1, DXO, MAGOHB, LYST, PDE1A, SNAPC5, CLIC5, DUSP22, NAMPT, RAB17, GUCY2C, FDXR, OR2L5, GRHL2, PRPF19, LDB2, PGBD4, EMC7, COQ7,
ABCB4, RBKS, IL36R, BABAM2, PAK1IP1, C6orf52, TMEM258, FEN1, ANKRD53, ELAVL4, TSLIG2, ROBO2, GTF2H3, EIF2B1, TMUB2, ZCCHC4, SERP1, EIF2A, KIAA0319, CD96, ZNF335, RUNX1, MRPL55, PSD3, MOB1B,
S100P, ITGB6, HSD17B1, EOLA1, MVK, PDE4A, CLCN3, DHX36, DHX40, CEP57L1, AARSD1, SPACA4, H1-2, FAM169BP, ATP7A, CHMP4B, CCDC86, TBCCD1, SEMA6A, DNAJB11, GSTA4, PNRC1, MARCOL, ARL4A, AIG1,
FAM186A, SKA3, MRPL57, USP11, COLEC11, JARID2, GPR31, CXCL8, OR2C3, POLR2M, DCLK1, MMUT, KMO, CENPQ, WFDC6, CLPB, USP17L5, USP17L30, USP17L29, USP17L28, USP17L27, USP17L26, USP17L25, USP17L24, NPIPA1,
TRAF1, MITF, EGR3, RNFT1, RHBDD2, CCNA2, SAP30BP, RECQL5, AKAP12, MED15, PLEKHG1, MAST4, MAP3K7, BAZ2A, SCAMP3, LRRTM2, CTNNA1, CMIP, CDK11B, CAPN3, IFNGR1, ATP5MC1, NME1-NME2, NME1, FBXL19,
CD68, MGAM2, MFHAS1, NRAS, NOLC1, DEFB134, TNFRSF19, PALLD, OXSR1, RPL9, LIAS, ING4, PXMP2, POLE, PRELID3B, ZHX2, AP5S1, NUFIP1, GPALPP1, CYCS, ZNF768, ZC3H15, ARHGAP21, SRRM1, STAT3,
TTC39C, MEF2C, BTBD9, TRIAP1, ETHE1, DUSP16, IFT38, BAIAP2L2, ZNF668, ZNF646, THUMPD1, POT1, H4C3, CNOT2, KLHL4, NCALD, ALG10B, SLC29A4, CSTF2T, CST2, AHCYL1, RRM1, PRKAG2, MAN2A2, AP2B1,
AKAP13, BRAF, ZNF426, TSSC4, FOXQ1, HECTD1, PRRT1, PPT2, GLDN, ABCF2, MPC1, IDH3B, HMGA1, UBE2I, SF3B5, CELSR3, RPS6KB2, CDIP1, PDZRN4, H3C13, H2BC18, GLYATL2, HEXIM1, H4C15, H4C14,
UCHL5, RO60, OR2H1, OR10A6, CDC42BPA, RNF145, TRIM26, EMC4, PPWD1, PHF19, ID1, CENPK, ZNF653, KLHL21, RARA, FCRLA, COPS4, RNF225, KREMEN2, COX14, INSL6, FANCD2, DNPEP, VTA1, NMBR,
CPS1, DDX49, COPE, KAT5, JPT1, FDXACB1, FASTKD1, CFAP68, RANBP6, POLB, RBM3, CARHSP1, TRMT61B, TRMT5, SLC38A6, MIR3667HG, RPS27L, SPTY2D1, TCP11L2, HEXB, ADNP2, ZNF791, ZNF490, WDR75, KMT5A,
COPS8, SPRING1, RNFT2, DMRTC1, ZBTB10, SLC35B1, OASL, KNL1, GPR108, BMF, ERCC5, SSBP2, VWA7, RPLP2, H4C4, RAD23A, OR2M7, ZNF444, PHF5A, ACO2, CCDC106, TLE4, CACNA1H, ZBTB5, SLX1B,
SLX1A, CSTF1, BOLA2B, BOLA2, BCAS2, AURKA, ARL17B, ARL17A, FLYWCH1, ZCWPW1, MEPCE, NBN, MOV10, SRGN, NFE2L2, PPFIA4, CCNI, ASTN1, CCDC174, ENAH, DTX4, MAP2K6, STAU2, OR9G9, CTAGE6,
CSMD3, NR0B1, FOXO1, SLC29A1, CFL1, AKT1S1

Factor: EWSR1 (EWS RNA binding protein 1)
